Set: PMC8226033-Table 8.XLSX-CC-Down-Unnamed 6
Species: Homo sapiens
Database: Enrichr library Rummagene signatures
Study: PMC8226033
Set type: gene sets mined from supplementary tables of open-access papers
Resource: https://rummagene.com/

Labelled down (87):
ACAN, ACP2, AGRN, ARSA, ARSB, ASAH1, ATP13A2, BCAN, BGN, CD74, CHID1, CSPG4, CSPG5, CTSA, CTSB, CTSD, CTSF, CTSK, CTSL, CTSS, CTSV, CUBN, DCN, FMOD, FUCA1,
GAA, GALC, GALNS, GBA1, GLA, GLB1, GM2A, GNS, GPC1, GPC2, GPC3, GPC4, GPC5, GPC6, GUSB, GYG1, HEXA, HEXB, HPSE, HSP90AA1, HSP90AA4P, HSPA8, HSPG2, HYAL1, IDS,
IDUA, IFI30, LAMP2, LGMN, LIPA, LUM, MAN2B1, MAN2B2, MANBA, NAAA, NAGLU, NCAN, NEU1, NEU4, NPC2, NSG1, NSG2, OGN, OMD, PDGFRB, PLBD2, PPT1, PPT2, PRELP, PSAP,
RNASET2, SCARB2, SDC1, SDC2, SDC3, SDC4, SGSH, SMPD1, TCN2, TPP1, TXNDC5, VCAN
